# Cancer stem cell, Nasopharyngeal mucosa, Nasopharyngeal Cancer

Organism: Homo sapiens
Source: CellMarker 2.0
Tissue: Nasopharyngeal mucosa
Condition: Nasopharyngeal Cancer

Marker genes (3):
- MYC (MYC proto-oncogene, bHLH transcription factor): reported as c-Myc; experiment (PMID 30583071)
- Sox-2: experiment (PMID 30583071)
- ALDH1A1 (aldehyde dehydrogenase 1 family member A1): experiment (PMID 30583071)

Papers: S897 phosphorylation of EphA2 is indispensable for EphA4-dependent nasopharyngeal carcinoma cell invasion, metastasis and stem properties. Cancer letters 2019 (PMID 30583071)
